Gene list: hydrops
Species: Homo sapiens
Database: Harmonizome dataset GeneRIF Biological Term Annotations
Set type: biological term
Association: gene-biological term associations from literature-supported statements describing functions of genes
Measurement: association by literature curation

Genes (12):
MT-TE, TALDO1, CANT1, ADD1, HBA2, AVPR2, FLT4, PMM2, FOXC2, UNC13D, CCBE1, SEC23B
